Gene list: OVCH1-AS1
Species: Homo sapiens
Database: Enrichr library lncHUB lncRNA Co-Expression
Set type: genes whose expression correlates most with the named gene across public RNA-seq samples
Resource: https://amp.pharm.mssm.edu/lnchub/

Genes (100):
- AGTPBP1 (ATP/GTP binding carboxypeptidase 1)
- AKNA (AT-hook transcription factor)
- ARRDC5 (arrestin domain containing 5)
- ATP11C (ATPase phospholipid transporting 11C (ATP11C blood group))
- BIN2 (bridging integrator 2)
- CBL (Cbl proto-oncogene)
- CEP85L (centrosomal protein 85L)
- CLEC4D (C-type lectin domain family 4 member D)
- CLEC9A (C-type lectin domain containing 9A)
- CPEB1 (cytoplasmic polyadenylation element binding protein 1)
- CRHBP (corticotropin releasing hormone binding protein)
- CYTH4 (cytohesin 4)
- DCAF4L2 (DDB1 and CUL4 associated factor 4 like 2)
- DCANP1 (dendritic cell associated nuclear protein 1)
- DDX4 (DEAD-box helicase 4)
- DDX43 (DEAD-box helicase 43)
- DOCK8 (dedicator of cytokinesis 8)
- DPPA5 (developmental pluripotency associated 5)
- FAM124B (family with sequence similarity 124 member B)
- FAM78A (family with sequence similarity 78 member A)
- FLI1 (Fli-1 proto-oncogene, ETS transcription factor)
- FTMT (ferritin mitochondrial)
- GARIN4 (golgi associated RAB2 interactor family member 4)
- GDAP2 (ganglioside induced differentiation associated protein 2)
- GPR32 (G protein-coupled receptor 32)
- GRAPL (GRB2 related adaptor protein like)
- HBG1 (hemoglobin subunit gamma 1)
- HBG2 (hemoglobin subunit gamma 2)
- HDGFL1 (HDGF like 1)
- HEATR5B (HEAT repeat containing 5B)
- HERC5 (HECT and RLD domain containing E3 ubiquitin protein ligase 5)
- HIC2 (HIC ZBTB transcriptional repressor 2)
- HTR1F (5-hydroxytryptamine receptor 1F)
- HYAL4 (hyaluronidase 4)
- IL22RA2 (interleukin 22 receptor subunit alpha 2)
- INO80 (INO80 complex ATPase subunit)
- IRGM (immunity related GTPase M)
- ITGAL (integrin subunit alpha L)
- KCNA3 (potassium voltage-gated channel subfamily A member 3)
- KCTD14 (potassium channel tetramerization domain containing 14)
- KHDC3L (KH domain containing 3 like, subcortical maternal complex member)
- KLHL18 (kelch like family member 18)
- KLRD1 (killer cell lectin like receptor D1)
- KLRG1 (killer cell lectin like receptor G1)
- L1TD1 (LINE1 type transposase domain containing 1)
- LUZP4 (leucine zipper protein 4)
- MAN1A2 (mannosidase alpha class 1A member 2)
- MDN1 (midasin AAA ATPase 1)
- MKRN1 (makorin ring finger protein 1)
- MTO1 (mitochondrial tRNA translation optimization 1)
- NANOG (Nanog homeobox)
- NANOGP8 (Nanog homeobox retrogene P8)
- NLRP9 (NLR family pyrin domain containing 9)
- NR6A1 (nuclear receptor subfamily 6 group A member 1)
- NSMAF (neutral sphingomyelinase activation associated factor)
- OOEP (oocyte expressed protein)
- OR6Q1 (olfactory receptor family 6 subfamily Q member 1)
- OVCH1 (ovochymase 1)
- PHC1 (polyhomeotic homolog 1)
- PIK3CD (phosphatidylinositol-4,5-bisphosphate 3-kinase catalytic subunit delta)
- POU5F1 (POU class 5 homeobox 1)
- POU5F1B (POU class 5 homeobox 1B)
- RASGRP4 (RAS guanyl releasing protein 4)
- RBMXL2 (RBMX like 2)
- RCSD1 (RCSD domain containing 1)
- REDIC1 (regulator of DNA class I crossover intermediates 1)
- RNF125 (ring finger protein 125)
- ROPN1 (rhophilin associated tail protein 1)
- SALL4 (spalt like transcription factor 4)
- SEC22B (SEC22 homolog B, vesicle trafficking protein)
- SH2B3 (SH2B adaptor protein 3)
- SH2D3C (SH2 domain containing 3C)
- SLC43A3 (solute carrier family 43 member 3)
- SOCS4 (suppressor of cytokine signaling 4)
- SPATA22 (spermatogenesis associated 22)
- STARD9 (StAR related lipid transfer domain containing 9)
- TBPL2 (TATA-box binding protein like 2)
- TCEANC2 (transcription elongation factor A N-terminal and central domain containing 2)
- TENT5B (terminal nucleotidyltransferase 5B)
- TET1 (tet methylcytosine dioxygenase 1)
- TEX28 (testis expressed 28)
- TIFAB (TIFA inhibitor)
- TULP2 (TUB like protein 2)
- USP6 (ubiquitin specific peptidase 6)
- VRTN (vertebrae development associated)
- VTCN1 (V-set domain containing T cell activation inhibitor 1)
- WDHD1 (WD repeat and HMG-box DNA binding protein 1)
- WDR3 (WD repeat domain 3)
- ZFP42 (ZFP42 zinc finger protein)
- ZNF490 (zinc finger protein 490)
- ZNF492 (zinc finger protein 492)
- ZNF534 (zinc finger protein 534)
- ZNF578 (zinc finger protein 578)
- ZNF676 (zinc finger protein 676)
- ZNF716 (zinc finger protein 716)
- ZNF723 (zinc finger protein 723)
- ZNF728 (zinc finger protein 728)
- ZNF729 (zinc finger protein 729)
- ZNF98 (zinc finger protein 98)
- ZNF99 (zinc finger protein 99)
